Organism: Mus musculus
Source: Enrichr library Allen Brain Atlas
Set type: genes expressed above or below the brain average in a brain structure
Resource: http://www.brain-map.org/

Up-regulated or higher (301):
Gnb2, Get1, Usp24, Casd1, Mzt1, C12ORF60, Adgrg1, Postn, Tmem106c, C2ORF49, Gbx2, Unc45a, Col23a1, Zfp263, Pld5, Mc4r, Gabrq, Odf1, Shisa2, Slc2a1, Lins1, Foxj1, Spam1, Hook2, Tmem212,
Gpr87, Plac1, Rbbp6, Prkcsh, Terf1, C1qtnf6, Spata18, Fgf17, Lrrc36, Rxfp3, Cdhr4, Tnxb, Cxcl10, Txnip, Frmpd2, Sectm1b, Bahcc1, Rcn1, Tgfb2, Itih2, Lad1, Podxl2, Gtf2h2, Prps1l1, G6pc1,
Mesd, S100pbp, C17ORF80, Oprd1, Vwa3a, Nos2, Rassf8, Kmt5c, Pgls, Tfcp2, Gjd4, Haus4, Gtf3c5, Arvcf, Fam193a, Ttll8, Avp, Pudp, Cartpt, Spint2, Brd3, Erp29, Spcs2, Ndn, Ermap,
Baiap3, Mzf1, Mest, Itih3, Irx4, Asb4, Aco1, Cav3, P4ha2, Adamts12, Gpr101, Epx, Wsb1, Rnase9, Patl2, Ankmy2, Dync2h1, Zcchc12, Rest, Hspb8, Omd, Apoa1, Snx33, Vit, Nts,
Epm2aip1, Nubp2, C20ORF96, F3, Ssbp4, Pgc, Gpr65, Gal, Naaladl2, Rftn1, Chdh, Galnt2, Scg2, Cdca7, Drc11, KIAA1024L, Acadvl, Epyc, Acer3, Tsn, Tmem176a, Clu, Gpc3, Gypc, Tkt,
Dnajc11, Aebp1, Zfhx3, Sh2d7, Etv4, Prdx4, Oxt, Cln3, Spag16, Wdr46, Pgr, Cacna1g, Tom1, Nkg7, Idh2, Panx3, Klf4, Sdc2, Gad2, Cfap65, Vat1, Or9a2, Grtp1, Arhgap4, Gnrh1,
Pea15a, Ugt2b5, Mrps11, Prlr, Pggt1b, Stard3nl, Slc5a11, Hesx1, Golga5, Brs3, Tspan10, Ppm1m, Pdik1l, Derl2, Fhl1, Grik1, Gabrg1, Oprm1, Knl1, Ak7, Tspan4, C1ORF192, Hap1, Usp11, Hnf4a,
Prdx6, Hpdl, Insrr, Bet1, Ltc4s, Arrdc1, Pard6g, Zbp1, Timp1, Tmlhe, Erp44, Ascl1, Acot8, Ccn4, Mmachc, Dlec1, Dlk1, Tmem176b, Aldh4a1, Id4, Sdc4, Syt10, Ca9, Rnpc3, Crb1,
Gpx6, C16ORF72, Nol3, Dpp3, Serpina10, Prkab1, Trh, Cpne2, Nnat, Cnr1, Maged1, Ttll3, Il13ra1, Cyp24a1, Elfn1, Eno4, Magt1, Lca5, Rps12, Gpx3, Heatr1, Mthfr, Akr1b10, Etfa, Esr1,
Cd8b1, Gnai2, Pus10, Il4ra, Peg10, Hoxb6, Tmem138, Musk, Efna5, Ntrk1, Ccdc180, Lzts1, Slc33a1, Bace2, Tm4sf20, Thbs2, Arl10, Cnn2, Myd88, Igbp1, Spink1, Stard4, Tmem209, Scn3a, Rbm4b,
Spag7, Tmem190, Idh1, Oxa1l, Ibsp, Fbxo10, Aqp5, Mageh1, Rhbdd2, Slc41a3, Tial1, Fis1, Shroom1, Calcr, Mlst8, Angel2, Adcy6, Necab1, Acoxl, Grhl2, Ints8, Coq8b, SULT1C3, Timd4, Lfng,
Ddr1, Gsx1, Ngfr, Prmt2, Zswim2, Ngb, Rabl2, Parp8, Xirp1, P3h3, Ptx3, Trp73, Lims2, Rarres2, Il4i1, Vax1, Pnoc, Hdac7, Dnaaf5, Ccdc82, Fut7, Xkr9, Chek1, Cavin2, Pak3,
Kcne3

Down-regulated or lower (300):
Abcb9, Acot9, Acox2, Adad1, Adamts17, Aff1, Aifm2, Aimp1, Ankrd40, Aqp11, Arb2a, Arsa, Atp5mc1, Atp7b, Bdp1, Bfsp2, Bola3, Borcs8, C10ORF82, C14ORF169, C15ORF52, C1ORF86, C1rl, C2cd3, C6ORF163,
C6ORF47, C8ORF82, C9ORF114, C9ORF156, Capn3, Cby2, Ccdc102a, Ccdc12, Ccdc43, Cdv3, Ceacam1, Cenpc1, Chmp3, Chrna5, Ciapin1, Clip1, Cndp2, Coasy, Cops9, Coxfa4, Crat, Ctr9, Cxcr6, CYP4F2, Cys1,
Dazap2, Dbh, Dcp2, Ddx21, Ddx31, Ddx46, Dele1, Dennd1c, Diras2, Dmgdh, Dnm3, Dnmt3a, Dok4, Dpp7, Edn3, Eef1akmt1, Ei24, Elp4, En1, Eri2, F13b, Fabp1, Fam89a, Fbln5, Fbxo41,
Fibin, Fitm2, Gcdh, Gdf7, Gnb5, Gpatch8, Gpr155, Grap, Gtf2a1l, Hal, Heatr3, Helz, Heyl, HIST2H2BF, Hnrnpa2b1, Hpn, Hps3, Htra4, Ift20, Il33, Inpp5a, Insm2, Insr, Ints6l, Irgq,
Bri3, Jak3, Kcna1, Kcnd1, Kcnj11, Kctd15, Kif20a, Kif21b, Klb, Klc4, Klhdc7a, Klhl30, Kmt5a, Larp4b, Larp6, Letm1, Lig4, Lipf, Lpcat2, Lpxn, Lrrc61, Mark1, Mark2, Med18, Mfap4,
Mfsd8, Micos10, Micu1, Mindy2, Mme, Mob2, Mon1a, Mrps33, Msh3, Mtch2, Mybl2, Mylk3, Myo7a, Ndufb2, Nkain1, Nol9, Notch1, Npm2, Npvf, Nrn1l, Nsmce2, Nsrp1, Ntng2, Numa1, Nup155,
Nup210l, Odf4, Osbpl7, Otud4, P2rx5, Pank1, Parg, Pax1, pc, Pelp1, Pgap6, Phf21a, Pi15, Pigl, Pklr, Pnpla7, Pola2, Pole4, Polr1b, Polr1c, Rbp7, Polr2j, Ppfia1, Ppp2r2d, Ppp2r3c,
Psca, Psmb9, Pspn, Psrc1, Pusl1, Pwwp3b, Rabgef1, Rapgef3, Rassf5, Rbfa, Rbm28, Rbm41, Recql, REN, Rhoj, Ripk1, Rit1, Rnf43, Rnft2, Robo2, Rraga, Rrp1b, Rwdd4a, S100a8, Sall2,
Samd15, Scel, Scnn1b, Scx, Sec14l4, Sec23ip, Sephs1, Serpini1, Sftpd, Sgf29, Sgo1, Shkbp1, Slc10a5, Slc11a1, Slc16a12, Slc29a2, Slc37a2, Slc39a13, Slc39a9, Slc44a1, Slu7, Snf8, Snx7, Sox11, Sp1,
Spdya, Spire2, Ssna1, St8sia1, Stap1, Sun2, Sypl2, Sytl1, T, Taf3, Taf7l, Taok3, Tas2r138, Tbp, Tbx19, Tbx22, Tcap, Tcf19, Tfip11, Tgfbr3, Them4, Timm10, Tlx3, Tmed7, Tmem120a,
Tmem170, Tmem177, Tmem184c, Tmem61, Tmem62, Tmem87a, Tnks2, Tnnt2, Topbp1, Traf3, Treh, Triap1, Trim50, Trim54, Tspan12, Ttc33, Ttc9, Tufm, Txnl4a, Txnl4b, Uba1, Ube2b, Ube2r2, Ube3c, Ubl4a,
Ucp3, Ulk4, Unc93a, Usp49, Vcpip1, Vgll4, Wdr70, Wnt10b, Yju2b, Yod1, Ypel5, Ythdc2, Zbtb43, Zbtb7a, Zfc3h1, Zfp112, Zfp28, Zfp322a, Zfp354c, Zfp526, Zfp704, Zfp93, Zik1, Zkscan6, ZNF646

Gene set: Median preoptic nucleus
